triangular face
Homo sapiens, Harmonizome dataset HPO Gene-Disease Associations

Facial contour, as viewed from the front, triangular in shape, with breadth at the temples and tapering to a narrow chin. (Human Phenotype Ontology, HP_0000325)

Link: http://compbio.charite.de/hpoweb/showterm?id=HP:0000325
Set type: phenotype
Association: gene-phenotype associations by mapping disease genes to disease phenotypes
Measurement: association by data aggregation

Genes (66):
- MAFB (MAF bZIP transcription factor B)
- PTPN11 (protein tyrosine phosphatase non-receptor type 11)
- BUB1 (BUB1 mitotic checkpoint serine/threonine kinase)
- MVK (mevalonate kinase)
- COL1A2 (collagen type I alpha 2 chain)
- CRBN (cereblon)
- PQBP1 (polyglutamine binding protein 1)
- MYCN (MYCN proto-oncogene, bHLH transcription factor)
- PEX14 (peroxisomal biogenesis factor 14)
- HMGA2 (high mobility group AT-hook 2)
- KCNJ1 (potassium inwardly rectifying channel subfamily J member 1)
- MYH3 (myosin heavy chain 3)
- SOS1 (SOS Ras/Rac guanine nucleotide exchange factor 1)
- RAI1 (retinoic acid induced 1)
- NECTIN1 (nectin cell adhesion molecule 1)
- SERPINH1 (serpin family H member 1)
- PYCR1 (pyrroline-5-carboxylate reductase 1)
- SRCAP (Snf2 related CREBBP activator protein)
- BUB1B (BUB1 mitotic checkpoint serine/threonine kinase B)
- PIEZO2 (piezo type mechanosensitive ion channel component 2)
- KAT6B (lysine acetyltransferase 6B)
- PTF1A (pancreas associated transcription factor 1a)
- RAF1 (Raf-1 proto-oncogene, serine/threonine kinase)
- SULF1 (sulfatase 1)
- TPM2 (tropomyosin 2)
- BUB3 (BUB3 mitotic checkpoint protein)
- CNTN4 (contactin 4)
- ORC6 (origin recognition complex subunit 6)
- H19 (H19 imprinted maternally expressed transcript)
- COL1A1 (collagen type I alpha 1 chain)
- CBL (Cbl proto-oncogene)
- JAG1 (jagged canonical Notch ligand 1)
- PEX13 (peroxisomal biogenesis factor 13)
- NRAS (NRAS proto-oncogene, GTPase)
- FKBP10 (FKBP prolyl isomerase 10)
- ARX (aristaless related homeobox)
- PIK3R1 (phosphoinositide-3-kinase regulatory subunit 1)
- TNNI2 (troponin I2, fast skeletal type)
- CHL1 (cell adhesion molecule L1 like)
- TRIM37 (tripartite motif containing 37)
- TNNT3 (troponin T3, fast skeletal type)
- A2ML1 (alpha-2-macroglobulin like 1)
- DCAF17 (DDB1 and CUL4 associated factor 17)
- CCDC8 (coiled-coil domain containing 8 subunit of 3M complex)
- RIT1 (Ras like without CAAX 1)
- CUL7 (cullin 7)
- LEMD3 (LEM domain containing 3)
- SPRED1 (sprouty related EVH1 domain containing 1)
- KRAS (KRas proto-oncogene, GTPase)
- NOTCH2 (notch receptor 2)
- ARID1B (AT-rich interaction domain 1B)
- KCNJ2 (potassium inwardly rectifying channel subfamily J member 2)
- OBSL1 (obscurin like cytoskeletal adaptor 1)
- POC1A (POC1 centriolar protein A)
- SLCO5A1 (solute carrier organic anion transporter family member 5A1)
- TRPS1 (transcriptional repressor GATA binding 1)
- NALCN (sodium leak channel, non-selective)
- BMP1 (bone morphogenetic protein 1)
- PEX19 (peroxisomal biogenesis factor 19)
- PLOD2 (procollagen-lysine,2-oxoglutarate 5-dioxygenase 2)
- SMARCA2 (SWI/SNF related BAF chromatin remodeling complex subunit ATPase 2)
- CEP57 (centrosomal protein 57)
- CDC6 (cell division cycle 6)
- ANKRD11 (ankyrin repeat domain 11)
- BRAF (B-Raf proto-oncogene, serine/threonine kinase)
- GBA1 (glucosylceramidase beta 1)
